# NCI-H1793

Organism: Homo sapiens
Source: Harmonizome dataset GDSC Cell Line Gene Expression Profiles
Set type: cell line
Association: gene-cell line associations by differential expression of gene across cell lines
Measurement: gene expression by microarray

disease: adenocarcinoma; non-small cell lung cancer (Cell Line Ontology, CLO_0008020)

High expression (142):
GALNT10, MEGF9, STARD7, GSR, CBR1, GLA, SFTPD, DOCK3, NRG1, CFLAR, ST8SIA4, FMO5, SLC6A6, ABCA4, KLHL3, EMC3, UGDH, GSTA4, ABHD4, CEACAM6, CBR3, GSTT1, TNNC1, SPARCL1, DOK5,
ME1, CDO1, AQP4, TXN, PFKFB2, KIR2DS3, LTB4R2, CYP4F2, RNF115, NUDT9, KIAA0319, SUSD5, MAOA, SEMA4F, DHX35, CES1, AGPAT2, GIGYF2, CERT1, WFDC8, CYP4F11, GSTA1, CYP4F3, DIRAS2, RFXANK,
OTULINL, NDRG4, TDP2, CHRNA9, HHIPL2, OSGIN1, ATP8A2, GCLM, PLPP1, TMOD1, CYP4B1, SFTPB, KRT4, TP53I3, PRDX1, ABCC1, NR0B1, CITED1, ABCA8, ABHD17A, SPC25, ACOT13, SFRP4, MERTK, HMGB3,
NT5C2, TMEM38B, GCLC, STOM, IMPA2, PF4V1, PDGFD, BHMT2, DCAF6, PGD, SFTPC, ADM2, ANKRD1, NXT2, PHKB, HSD17B6, AGER, COL4A4, PLAAT1, EGLN2, DNAJB4, CLIC2, LPGAT1, REEP5, UGP2,
PHYH, DEFA6, PRKRA, CAVIN2, CLDN8, DPY19L1, TLK1, EXOSC7, CYP26A1, ALDH3A2, OLAH, RALGAPB, ALDH1A2, TMEM106C, TAF9, CASP6, MYL3, ABLIM1, CBX2, HMGB3P1, PHKA1, CRTAC1, HMOX1, CHST10, MPPED1,
SGCE, CYP20A1, ISCA1, FASTKD2, FBLN5, RIT1, PCDHB13, SERINC3, MCOLN3, ZNF365, LPCAT1, PCDHA6, GDPD5, NPR3, TBK1, ACTR10, NMBR

Low expression (114):
GFER, RFX5, PARP6, IQSEC1, SP2, BTN2A1, WBP11, FIP1L1, GON4L, SERGEF, RNF126P1, RS1, FCER1A, TPP1, SAP130, XPO6, TAB1, BTN3A1, ALK, ABT1, SMARCA4, CSNK2A1, TDP1, PTPRA, MARF1,
CIAO3, PDPK1, NME3, ZKSCAN8, APBB3, SPSB3, CARD9, LYL1, USP7, OAS2, SEMA3F, ADAR, CCL27, LRPAP1, ZNF197, ARL17A, MAK, PPP3CB, ZC3H3, LAT, TLE3, CSHL1, NRXN2, SAP30BP, NXT1,
NCOR2, C1QTNF1, IL5RA, TSC2, CANT1, ITPA, G0S2, NOMO2, FARS2, GBP1, KRT20, PRKCSH, KRR1, BTN3A3, ZNF337, SNRPB, UTS2, FUT2, MEA1, GALNT3, NOCT, CLEC16A, FAM53B, HOXA10, SERPINH1,
H3C8, CSNK1E, UQCRC2, HMGA1, CCHCR1, PISD, DPH5, ALG12, AEN, TLK2, MTOR, P3H4, PXDN, PMEL, PIGO, CSNK1G2, SEMA3B, MEG3, RPL10A, FKBP4, MIA2, SPEN, BRAF, FBXL14, ZNF384,
MRPS18B, PTGDS, SH3GL3, MED13L, CDC5L, PAM16, NSFL1C, IMP4, TASP1, PER2, CEP63, RPL37A, UBFD1, UBE2I
